# renal hypertension

Organism: Drosophila melanogaster
Source: Alliance of Genome Resources disease annotations
Evidence codes: IEA electronic annotation

Persistent high BLOOD PRESSURE due to KIDNEY DISEASES, such as those involving the renal parenchyma, the renal vasculature, or tumors that secrete RENIN.

Associated genes (12):
- Ho (Heme oxygenase): implicated via orthology, IEA based on Hmox1 (Rno)
- mt:ND1 (mitochondrial NADH-ubiquinone oxidoreductase chain 1): implicated via orthology, IEA based on MT-ND1 (Hsa)
- Cat (Catalase): implicated via orthology, IEA based on Cat (Rno)
- Cyp304a1 (Cytochrome P450 304a1): implicated via orthology, IEA based on CYP2C8 (Hsa)
- Timp (Tissue inhibitor of metalloproteases): marker via orthology, IEA based on Timp4 (Rno)
- Hsc70-1 (Heat shock protein 70 cognate 1): implicated via orthology, IEA based on HSPA8 (Hsa)
- Cyp305a1 (Cytochrome P450 305a1): implicated via orthology, IEA based on CYP2C8 (Hsa), CYP2J2 (Hsa)
- Cyp303a1 (Cytochrome P450 303a1): implicated via orthology, IEA based on CYP2C8 (Hsa), CYP2J2 (Hsa)
- Nos (Nitric oxide synthase): implicated via orthology, IEA based on Nos2 (Rno), Nos3 (Rno)
- Cyp18a1 (Cytochrome P450 18a1): implicated via orthology, IEA based on CYP2C8 (Hsa), CYP2J2 (Hsa)
- CatB (Catalase B): implicated via orthology, IEA based on Cat (Rno)
- Hsc70-4 (Heat shock protein 70 cognate 4): implicated via orthology, IEA based on HSPA8 (Hsa)

Further genes annotated to more specific terms (34):
- Acer (Angiotensin-converting enzyme-related)
- Ance (Angiotensin converting enzyme)
- Ance-2 (Ance-2)
- Ance-3 (Ance-3)
- Ance-4 (Ance-4)
- Ance-5 (Ance-5)
- CaMKII (Calcium/calmodulin-dependent protein kinase II)
- cd (cardinal)
- CG10939 (uncharacterized protein)
- CG18420 (uncharacterized protein)
- CG31661 (uncharacterized protein)
- CG31926 (uncharacterized protein)
- CG31928 (uncharacterized protein)
- CG33458 (uncharacterized protein)
- CG7140 (uncharacterized protein)
- CG7497 (uncharacterized protein)
- CG7560 (uncharacterized protein)
- CycD (Cyclin D)
- cysu (Curly Su)
- Dif (Dorsal-related immunity factor)
- dl (dorsal)
- mnb (minibrain)
- NAT1 (NAT1)
- Nhe2 (Na[+]/H[+] hydrogen exchanger 2)
- Octbeta2R (Octopamine beta2 receptor)
- Octbeta3R (Octopamine beta3 receptor)
- Pkg21D (Protein kinase, cGMP-dependent at 21D)
- Pvf1 (PDGF- and VEGF-related factor 1)
- Pxd (Peroxidase)
- SF2 (Splicing factor 2)
- Tak1 (TGF-beta activated kinase 1)
- Takl1 (Tak1-like 1)
- wb (wing blister)
- Zw (Zwischenferment)

Identifier: DOID:1073
Parent terms: is a secondary hypertension; is a kidney disease
Child terms with annotated genes: malignant hypertensive renal disease (3); benign hypertensive renal disease (2); nephrosclerosis (9); renovascular hypertension (26)
